# congenital myopathy 28

Organism: Homo sapiens
Source: Alliance of Genome Resources disease annotations
Evidence codes: IAGP association of genotype and phenotype

A congenital myopathy characterized by exercise intolerance and early fatigue that has material basis in homozygous or compound heterozygous mutation in the 3-hydroxy-3-methylglutaryl-CoA synthase 1 gene on chromosome 5p12.

Associated genes (1):
- HMGCS1 (3-hydroxy-3-methylglutaryl-CoA synthase 1): implicated, IAGP

Identifier: DOID:0061259
Synonyms: congenital myopathy 28 with rigid spine
Parent terms: is a autosomal recessive disease; is a congenital myopathy
